microRNA set: GUUUUGU
Species: Mus musculus
Database: miEAA, miRBase Seed family mature

microRNAs (1):
mmu-miR-669b-5p
